Organism: Mus musculus
Source: miEAA, GO Annotations indirect mature

microRNAs (9):
- mmu-miR-495-3p
- mmu-miR-340-5p
- mmu-miR-129-5p
- mmu-miR-24-3p
- mmu-miR-425-5p
- mmu-miR-34b-5p
- mmu-miR-1192
- mmu-miR-3065-5p
- mmu-miR-132-3p

microRNA set: histone H3K4 demethylase activity (GO:0032453)
